Organism: Arabidopsis thaliana
Source: Gene Ontology annotations
Aspect: molecular function
Evidence codes: IBA biological aspect of ancestor; IEA electronic annotation; IMP mutant phenotype; TAS traceable author statement

Genes annotated directly (1):
- DFR: enables, TAS PMID:12297632; IMP PMID:1354004; IEA; IBA

GO term: dihydroflavanol 4-reductase activity
Catalysis of the reaction: a (2R,3S,4S)-leucoanthocyanidin + NADP+ = a (2R,3R)-dihydroflavonol + NADPH + H+.
Identifier: GO:0045552
Parent terms: is a oxidoreductase activity, acting on the CH-OH group of donors, NAD or NADP as acceptor
